Organism: Homo sapiens
Source: miEAA, miRTarBase mature

microRNAs (58):
hsa-miR-106a-5p, hsa-miR-106b-5p, hsa-miR-130a-3p, hsa-miR-130b-3p, hsa-miR-1468-3p, hsa-miR-148a-3p, hsa-miR-148b-3p, hsa-miR-152-3p, hsa-miR-17-5p, hsa-miR-186-5p, hsa-miR-1910-3p, hsa-miR-19a-3p, hsa-miR-19b-3p, hsa-miR-20a-5p, hsa-miR-20b-5p, hsa-miR-25-3p, hsa-miR-2682-5p, hsa-miR-26b-5p, hsa-miR-301a-3p, hsa-miR-301b-3p, hsa-miR-32-5p, hsa-miR-33a-5p, hsa-miR-33b-5p, hsa-miR-34a-5p, hsa-miR-34b-5p,
hsa-miR-34c-5p, hsa-miR-3613-3p, hsa-miR-363-3p, hsa-miR-3666, hsa-miR-367-3p, hsa-miR-3925-5p, hsa-miR-4295, hsa-miR-4311, hsa-miR-449a, hsa-miR-449b-5p, hsa-miR-449c-5p, hsa-miR-454-3p, hsa-miR-519a-3p, hsa-miR-519b-3p, hsa-miR-519c-3p, hsa-miR-519d-3p, hsa-miR-526b-3p, hsa-miR-539-5p, hsa-miR-548aj-5p, hsa-miR-548aw, hsa-miR-548az-5p, hsa-miR-548f-5p, hsa-miR-548g-5p, hsa-miR-548t-5p, hsa-miR-548x-5p,
hsa-miR-6511a-5p, hsa-miR-6808-5p, hsa-miR-6893-5p, hsa-miR-92a-3p, hsa-miR-92b-3p, hsa-miR-93-5p, hsa-miR-940, hsa-miR-98-5p

microRNA set: CNOT4
